Organism: Mus musculus
Source: singleCellBase
Tissue: Multiple tissues

Markers, PMID 32949498 (5):
Miox Spp2 Lrp2 Slc34a1 Acsm2

Cell type: Proximal tubular cells, Multiple tissues
Papers: Generation of a p16 Reporter Mouse and Its Use to Characterize and Target p16 high Cells In Vivo
